viable (part 23 of 28)
Candida albicans SC5314, Candida Genome Database phenotype annotations

The ability to grow under standard growth conditions. For S. cerevisiae, this means that visible colonies are formed from single cells on complete glucose medium (YPD) plates at 30 deg C under normal atmospheric conditions.

Identifier: APO:0000113
Parent terms: is a essentiality
Child terms with annotated genes: viable (caspofungin) (8); viable (L-lysine) (1); viable (fluconazole) (1); viable (adenine) (1)
Aspect: observable

Genes whose perturbation gives this phenotype, continued:
- CAALFM_C301900CA: null, haploid, large-scale survey, synthetic complete medium (SDC), 30 deg PMID:30377286; null, homozygous diploid, systematic mutation set PMID:20543849
- ATF2: null, haploid, large-scale survey, synthetic complete medium (SDC), 30 deg PMID:30377286
- CAALFM_C307400WA: null, haploid, large-scale survey, synthetic complete medium (SDC), 30 deg PMID:30377286; repressible, homozygous diploid, large-scale survey, under repressive conditions PMID:34764269; null, heterozygous diploid, large-scale survey PMID:17604452
- CAALFM_CR04980CA (uncharacterized protein): null, haploid, large-scale survey, synthetic complete medium (SDC), 30 deg PMID:30377286
- CAALFM_C600090WA: null, haploid, large-scale survey, synthetic complete medium (SDC), 30 deg PMID:30377286; null, heterozygous diploid, large-scale survey PMID:17604452
- CAALFM_C603800CA: null, haploid, large-scale survey, synthetic complete medium (SDC), 30 deg PMID:30377286
- CAALFM_C406240WA: null, haploid, large-scale survey, synthetic complete medium (SDC), 30 deg PMID:30377286
- GUS1: null, heterozygous diploid, large-scale survey PMID:17604452
- GLO1 (lactoylglutathione lyase): null, heterozygous diploid, large-scale survey PMID:17604452; null, haploid, large-scale survey, synthetic complete medium (SDC), 30 deg PMID:30377286
- CAALFM_CR02570CA: null, haploid, large-scale survey, synthetic complete medium (SDC), 30 deg PMID:30377286
- CAALFM_C404130WA: null, haploid, large-scale survey, synthetic complete medium (SDC), 30 deg PMID:30377286
- SIN3: null, haploid, large-scale survey, synthetic complete medium (SDC), 30 deg PMID:30377286; null, homozygous diploid, classical genetics PMID:12798685; null, heterozygous diploid, classical genetics, heterozygous transposon insertion PMID:12773383; 1 more
- CAALFM_C700500WA (uncharacterized protein): null, haploid, large-scale survey, synthetic complete medium (SDC), 30 deg PMID:30377286
- YCF1 (ATP-binding cassette glutathione S-conjugate transporter): null, haploid, large-scale survey, synthetic complete medium (SDC), 30 deg PMID:30377286; null, heterozygous diploid, large-scale survey PMID:17604452
- CAALFM_C107360WA: null, heterozygous diploid, large-scale survey PMID:17604452
- CAALFM_C204180CA: null, haploid, large-scale survey, synthetic complete medium (SDC), 30 deg PMID:30377286
- CAALFM_C106220CA: null, haploid, large-scale survey, synthetic complete medium (SDC), 30 deg PMID:30377286
- CAALFM_C207610CA: null, haploid, large-scale survey, synthetic complete medium (SDC), 30 deg PMID:30377286
- FMO5: null, heterozygous diploid, large-scale survey PMID:17604452; null, haploid, large-scale survey, synthetic complete medium (SDC), 30 deg PMID:30377286
- ALS7: null, homozygous diploid, classical genetics PMID:17654269; repressible, homozygous diploid, large-scale survey, under repressive conditions PMID:34764269; null, homozygous diploid, systematic mutation set PMID:14663094; 1 more
- CAALFM_C300390WA: null, haploid, large-scale survey, synthetic complete medium (SDC), 30 deg PMID:30377286
- CAALFM_C112700WA: null, haploid, large-scale survey, synthetic complete medium (SDC), 30 deg PMID:30377286
- CAALFM_CR06250WA: null, haploid, large-scale survey, synthetic complete medium (SDC), 30 deg PMID:30377286
- CAALFM_C604480CA: null, haploid, large-scale survey, synthetic complete medium (SDC), 30 deg PMID:30377286
- PDC11: null, heterozygous diploid, large-scale survey PMID:17604452
- CAALFM_C504050WA: null, haploid, large-scale survey, synthetic complete medium (SDC), 30 deg PMID:30377286; null, heterozygous diploid, large-scale survey PMID:17604452
- TRM1: null, haploid, large-scale survey, synthetic complete medium (SDC), 30 deg PMID:30377286; null, heterozygous diploid, large-scale survey PMID:17604452
- IMP1: repressible, homozygous diploid, large-scale survey, under repressive conditions PMID:34764269; null, haploid, large-scale survey, synthetic complete medium (SDC), 30 deg PMID:30377286
- CAALFM_C502520WA: null, haploid, large-scale survey, synthetic complete medium (SDC), 30 deg PMID:30377286
- CAALFM_CR01100CA: null, haploid, large-scale survey, synthetic complete medium (SDC), 30 deg PMID:30377286
- CAALFM_C601950CA: null, haploid, large-scale survey, synthetic complete medium (SDC), 30 deg PMID:30377286
- PAP1: null, heterozygous diploid, large-scale survey PMID:17604452
- ALS2: overexpression, heterozygous diploid, classical genetics, no apparent phenotype PMID:15870470; null, heterozygous diploid, classical genetics PMID:15870470; repressible, heterozygous diploid, classical genetics PMID:15870470
- ARC19: null, heterozygous diploid, large-scale survey PMID:17604452
- PRC2: null, haploid, large-scale survey, synthetic complete medium (SDC), 30 deg PMID:30377286; null, homozygous diploid, systematic mutation set PMID:20543849
- SKI8 (SKI complex subunit WD repeat protein): null, haploid, large-scale survey, synthetic complete medium (SDC), 30 deg PMID:30377286
- ADI1: null, haploid, large-scale survey, synthetic complete medium (SDC), 30 deg PMID:30377286; null, heterozygous diploid, large-scale survey PMID:17604452
- CSA1: null, homozygous diploid, classical genetics PMID:10652105; null, homozygous diploid, classical genetics, no apparent growth defects under various laboratory conditions PMID:10978273; null, homozygous diploid, classical genetics PMID:15306022; 5 more
- ERG6: null, homozygous diploid, classical genetics PMID:9593144; null, heterozygous diploid, large-scale survey PMID:17604452; repressible, heterozygous diploid, large-scale survey, one allele is deleted and the other is placed under repressible Tet promoter PMID:14507372
- KEL1: null, haploid, large-scale survey, synthetic complete medium (SDC), 30 deg PMID:30377286; null, homozygous diploid, classical genetics, liquid YPD at 37 deg C, wild-type growth rate PMID:14500538
- RGS2 (GTPase-activating protein): null, homozygous diploid, systematic mutation set PMID:20543849; null, haploid, large-scale survey, synthetic complete medium (SDC), 30 deg PMID:30377286; null, homozygous diploid, systematic mutation set PMID:14663094
- CAALFM_C113560WA: null, haploid, large-scale survey, synthetic complete medium (SDC), 30 deg PMID:30377286
- DAD2: null, heterozygous diploid, large-scale survey PMID:17604452
- YOR1: null, haploid, large-scale survey, synthetic complete medium (SDC), 30 deg PMID:30377286
- CAALFM_C205290CA: null, haploid, large-scale survey, synthetic complete medium (SDC), 30 deg PMID:30377286; null, heterozygous diploid, large-scale survey PMID:17604452
- FGR37: null, heterozygous diploid, classical genetics, heterozygous transposon insertion PMID:12773383; null, haploid, large-scale survey, synthetic complete medium (SDC), 30 deg PMID:30377286
- DBR1: null, haploid, large-scale survey, synthetic complete medium (SDC), 30 deg PMID:30377286; null, homozygous diploid, classical genetics PMID:17351132
- CAALFM_C405010WA: null, heterozygous diploid, large-scale survey PMID:17604452
- MAK32: null, heterozygous diploid, large-scale survey PMID:17604452; null, haploid, large-scale survey, synthetic complete medium (SDC), 30 deg PMID:30377286
- PGA43: null, haploid, large-scale survey, synthetic complete medium (SDC), 30 deg PMID:30377286; repressible, homozygous diploid, large-scale survey, under repressive conditions PMID:34764269; null, homozygous diploid, classical genetics PMID:18765290
- TEC1 (transcription factor TEC1): null, homozygous diploid, classical genetics PMID:11069668; repressible, homozygous diploid, large-scale survey, under repressive conditions PMID:34764269; null, homozygous diploid, classical genetics PMID:19463063; 4 more
- CAALFM_CR02800CA: null, heterozygous diploid, large-scale survey PMID:17604452; null, homozygous diploid, systematic mutation set PMID:20543849; null, haploid, large-scale survey, synthetic complete medium (SDC), 30 deg PMID:30377286
- SIZ1: null, homozygous diploid, systematic mutation set PMID:20543849; null, heterozygous diploid, large-scale survey PMID:17604452; null, haploid, large-scale survey, synthetic complete medium (SDC), 30 deg PMID:30377286; 1 more
- CAALFM_C109520CA: null, haploid, large-scale survey, synthetic complete medium (SDC), 30 deg PMID:30377286
- NUP85: null, haploid, large-scale survey, synthetic complete medium (SDC), 30 deg PMID:30377286; null, homozygous diploid, systematic mutation set PMID:14663094; null, heterozygous diploid, large-scale survey PMID:17604452
- MRE11 (MRX complex nuclease subunit): null, haploid, large-scale survey, synthetic complete medium (SDC), 30 deg PMID:30377286; null, homozygous diploid, classical genetics PMID:17965250; null, heterozygous diploid, large-scale survey PMID:17604452
- CAALFM_C304120CA: null, haploid, large-scale survey, synthetic complete medium (SDC), 30 deg PMID:30377286
- CAALFM_C205830CA: null, heterozygous diploid, large-scale survey PMID:17604452
- URA1: null, haploid, large-scale survey, synthetic complete medium (SDC), 30 deg PMID:30377286; null, heterozygous diploid, large-scale survey PMID:17604452
- TFA1: null, heterozygous diploid, large-scale survey PMID:17604452
- CAALFM_C100790WA: null, haploid, large-scale survey, synthetic complete medium (SDC), 30 deg PMID:30377286
- MNT2: repressible, heterozygous diploid, large-scale survey, one allele is deleted and the other is placed under repressible Tet promoter PMID:14507372; null, haploid, large-scale survey, synthetic complete medium (SDC), 30 deg PMID:30377286; null, heterozygous diploid, large-scale survey PMID:17604452
- GYP1: null, heterozygous diploid, large-scale survey PMID:17604452; null, homozygous diploid, systematic mutation set PMID:20543849; null, haploid, large-scale survey, synthetic complete medium (SDC), 30 deg PMID:30377286; 1 more
- ARP1: null, heterozygous diploid, large-scale survey PMID:17604452; null, homozygous diploid, classical genetics PMID:33363697
- YPP1: repressible, homozygous diploid, large-scale survey, under repressive conditions PMID:34764269; null, homozygous diploid, classical genetics PMID:35164565; null, haploid, large-scale survey, synthetic complete medium (SDC), 30 deg PMID:30377286
- CAALFM_C702550CA: null, heterozygous diploid, large-scale survey PMID:17604452
- RLM1: null, homozygous diploid, classical genetics PMID:16552442; null, haploid, large-scale survey, synthetic complete medium (SDC), 30 deg PMID:30377286
- RPO26: null, heterozygous diploid, large-scale survey PMID:17604452
- CAALFM_C110620WA: null, heterozygous diploid, large-scale survey PMID:17604452
- RPS4A: null, heterozygous diploid, large-scale survey PMID:17604452; null, homozygous diploid, classical genetics PMID:25937438; repressible, homozygous diploid, large-scale survey, under repressive conditions PMID:34764269
- CAALFM_C304440CA (uncharacterized protein): null, heterozygous diploid, large-scale survey PMID:17604452; null, haploid, large-scale survey, synthetic complete medium (SDC), 30 deg PMID:30377286
- ICE2: null, heterozygous diploid, large-scale survey PMID:17604452; null, homozygous diploid, systematic mutation set PMID:20543849
- CAALFM_C302870CA: null, homozygous diploid, systematic mutation set PMID:20543849; null, heterozygous diploid, large-scale survey PMID:17604452; null, haploid, large-scale survey, synthetic complete medium (SDC), 30 deg PMID:30377286
- CAALFM_C108800WA: null, haploid, large-scale survey, synthetic complete medium (SDC), 30 deg PMID:30377286; null, homozygous diploid, systematic mutation set PMID:20543849; null, heterozygous diploid, large-scale survey PMID:17604452
- CAALFM_CR04170WA: null, heterozygous diploid, large-scale survey PMID:17604452
- CAALFM_C110910CA: repressible, homozygous diploid, large-scale survey, under repressive conditions PMID:34764269
- CAALFM_CR09640CA: null, haploid, large-scale survey, synthetic complete medium (SDC), 30 deg PMID:30377286
- MCT1: null, heterozygous diploid, large-scale survey PMID:17604452; null, haploid, large-scale survey, synthetic complete medium (SDC), 30 deg PMID:30377286
- C1_09950C_A: null, heterozygous diploid, large-scale survey PMID:17604452; null, haploid, large-scale survey, synthetic complete medium (SDC), 30 deg PMID:30377286
- EMP24: null, homozygous diploid, systematic mutation set PMID:20543849; null, haploid, large-scale survey, synthetic complete medium (SDC), 30 deg PMID:30377286
- CAALFM_C206280CA: null, haploid, large-scale survey, synthetic complete medium (SDC), 30 deg PMID:30377286
- MED21: null, heterozygous diploid, large-scale survey PMID:17604452
- CAALFM_C401120CA: null, homozygous diploid, systematic mutation set PMID:20543849; null, haploid, large-scale survey, synthetic complete medium (SDC), 30 deg PMID:30377286; null, heterozygous diploid, large-scale survey PMID:17604452
- MXR1: null, heterozygous diploid, large-scale survey PMID:17604452; null, haploid, large-scale survey, synthetic complete medium (SDC), 30 deg PMID:30377286
- SFH1: null, heterozygous diploid, large-scale survey PMID:17604452
- C4_00910C_A: null, haploid, large-scale survey, synthetic complete medium (SDC), 30 deg PMID:30377286
- CAALFM_C103920CA: null, haploid, large-scale survey, synthetic complete medium (SDC), 30 deg PMID:30377286; null, homozygous diploid, systematic mutation set PMID:20543849
- ISY1: null, heterozygous diploid, large-scale survey PMID:17604452; null, haploid, large-scale survey, synthetic complete medium (SDC), 30 deg PMID:30377286
- GLC7: null, heterozygous diploid, classical genetics PMID:18708562; null, heterozygous diploid, large-scale survey PMID:17604452
- TUP1: null, homozygous diploid, classical genetics PMID:16313617; null, homozygous diploid, classical genetics PMID:9204892; null, heterozygous diploid, classical genetics, heterozygous deletion or transposon insertion PMID:12773383; 10 more
- SMC2: null, heterozygous diploid, large-scale survey PMID:17604452
- SAP10: null, homozygous diploid, classical genetics PMID:15820985; null, homozygous diploid, classical genetics PMID:16269404; null, haploid, large-scale survey, synthetic complete medium (SDC), 30 deg PMID:30377286; 3 more
- CAALFM_C500580WA: null, homozygous diploid, systematic mutation set PMID:20543849; null, haploid, large-scale survey, synthetic complete medium (SDC), 30 deg PMID:30377286
- POX18: null, homozygous diploid, systematic mutation set PMID:20543849; null, homozygous diploid, systematic mutation set PMID:14663094; null, haploid, large-scale survey, synthetic complete medium (SDC), 30 deg PMID:30377286
- CAALFM_C307820WA: null, haploid, large-scale survey, synthetic complete medium (SDC), 30 deg PMID:30377286
- MDM12: null, heterozygous diploid, large-scale survey PMID:17604452
- CAALFM_C402420CA: null, homozygous diploid, systematic mutation set PMID:20141603; null, heterozygous diploid, large-scale survey PMID:17604452
- PTH2: null, heterozygous diploid, large-scale survey PMID:17604452; null, haploid, large-scale survey, synthetic complete medium (SDC), 30 deg PMID:30377286
- TRP3: null, heterozygous diploid, large-scale survey PMID:17604452; null, haploid, large-scale survey, synthetic complete medium (SDC), 30 deg PMID:30377286
- CCT6: null, heterozygous diploid, large-scale survey PMID:17604452
- CAALFM_CR08580CA: null, haploid, large-scale survey, synthetic complete medium (SDC), 30 deg PMID:30377286
- CAALFM_C703400CA: null, heterozygous diploid, large-scale survey PMID:17604452
- SPE1: null, homozygous diploid, systematic mutation set PMID:14663094
- CAALFM_CR09190CA: null, heterozygous diploid, large-scale survey PMID:17604452; repressible, homozygous diploid, large-scale survey, under repressive conditions PMID:34764269; null, haploid, large-scale survey, synthetic complete medium (SDC), 30 deg PMID:30377286
- CAALFM_C403920WA: null, haploid, large-scale survey, synthetic complete medium (SDC), 30 deg PMID:30377286
- VTC4: null, haploid, large-scale survey, synthetic complete medium (SDC), 30 deg PMID:30377286
- SFU1: null, heterozygous diploid, classical genetics PMID:15387822; null, homozygous diploid, systematic mutation set PMID:20543849; null, haploid, large-scale survey, synthetic complete medium (SDC), 30 deg PMID:30377286; 1 more
- VAS1: null, heterozygous diploid, large-scale survey PMID:17604452
- XYL2: null, haploid, large-scale survey, synthetic complete medium (SDC), 30 deg PMID:30377286; repressible, homozygous diploid, large-scale survey, under repressive conditions PMID:34764269; null, heterozygous diploid, large-scale survey PMID:17604452
- SGT2: null, haploid, large-scale survey, synthetic complete medium (SDC), 30 deg PMID:30377286
- GDS1: null, haploid, large-scale survey, synthetic complete medium (SDC), 30 deg PMID:30377286
- STN1: null, haploid, large-scale survey, synthetic complete medium (SDC), 30 deg PMID:30377286; repressible, homozygous diploid, large-scale survey, under repressive conditions PMID:34764269; null, homozygous diploid, classical genetics PMID:20008938
- CGA1: null, haploid, large-scale survey, synthetic complete medium (SDC), 30 deg PMID:30377286
- CAALFM_CR05480WA: null, haploid, large-scale survey, synthetic complete medium (SDC), 30 deg PMID:30377286
- CAALFM_C103120WA: null, haploid, large-scale survey, synthetic complete medium (SDC), 30 deg PMID:30377286
- CAALFM_C601890CA: null, heterozygous diploid, large-scale survey PMID:17604452
- ZCF8: null, haploid, large-scale survey, synthetic complete medium (SDC), 30 deg PMID:30377286; null, homozygous diploid, classical genetics, insertion mutant, independent BWP17 and SN152 deletion mutants also tested PMID:22359502; null, homozygous diploid, systematic mutation set PMID:20543849; 1 more
- TOM6: null, haploid, large-scale survey, synthetic complete medium (SDC), 30 deg PMID:30377286
- HNT1 (adenosine 5'-monophosphoramidase): null, heterozygous diploid, large-scale survey PMID:17604452; null, haploid, large-scale survey, synthetic complete medium (SDC), 30 deg PMID:30377286
- JLP21: null, haploid, large-scale survey, synthetic complete medium (SDC), 30 deg PMID:30377286; null, heterozygous diploid, large-scale survey PMID:17604452
- ABG1 (Abg1p): null, heterozygous diploid, classical genetics PMID:15947201; overexpression, heterozygous diploid, classical genetics, no apparent phenotype PMID:15947201; null, haploid, large-scale survey, synthetic complete medium (SDC), 30 deg PMID:30377286
- CAALFM_C209330CA: null, haploid, large-scale survey, synthetic complete medium (SDC), 30 deg PMID:30377286
- GAR1: null, heterozygous diploid, large-scale survey PMID:17604452
- CAALFM_C204400WA (uncharacterized protein): null, haploid, large-scale survey, synthetic complete medium (SDC), 30 deg PMID:30377286; null, homozygous diploid, systematic mutation set PMID:14663094
- RPL10 (60S ribosomal protein uL16): null, heterozygous diploid, large-scale survey PMID:17604452
- CAALFM_C305380WA: null, haploid, large-scale survey, synthetic complete medium (SDC), 30 deg PMID:30377286
- CAALFM_C102090CA: null, haploid, large-scale survey, synthetic complete medium (SDC), 30 deg PMID:30377286; null, heterozygous diploid, large-scale survey PMID:17604452
- APL4: null, heterozygous diploid, large-scale survey PMID:17604452; null, haploid, large-scale survey, synthetic complete medium (SDC), 30 deg PMID:30377286
- CAALFM_C302330CA: null, haploid, large-scale survey, synthetic complete medium (SDC), 30 deg PMID:30377286
- TPT1: null, heterozygous diploid, large-scale survey PMID:17604452
- TEA1: null, homozygous diploid, systematic mutation set PMID:20543849; repressible, homozygous diploid, large-scale survey, under repressive conditions PMID:34764269; null, homozygous diploid, classical genetics PMID:22073120; 1 more
- SPT14 (phosphatidylinositol N-acetylglucosaminyltransferase): null, heterozygous diploid, large-scale survey PMID:17604452
- CAALFM_C504360CA: null, heterozygous diploid, large-scale survey PMID:17604452; null, haploid, large-scale survey, synthetic complete medium (SDC), 30 deg PMID:30377286
- CAALFM_C702220CA (uncharacterized protein): repressible, homozygous diploid, large-scale survey, under repressive conditions PMID:34764269; null, haploid, large-scale survey, synthetic complete medium (SDC), 30 deg PMID:30377286
- CAALFM_C403000CA: null, haploid, large-scale survey, synthetic complete medium (SDC), 30 deg PMID:30377286; null, homozygous diploid, classical genetics PMID:29726301
- CAALFM_CR03740CA: null, heterozygous diploid, large-scale survey PMID:17604452
- EMF1: null, homozygous diploid, classical genetics PMID:31239372
- CAALFM_C402780WA: null, heterozygous diploid, large-scale survey PMID:17604452
- RFC2: null, heterozygous diploid, large-scale survey PMID:17604452
- DDC1 (Ddc1p): repressible, homozygous diploid, large-scale survey, under repressive conditions PMID:34764269; null, haploid, large-scale survey, synthetic complete medium (SDC), 30 deg PMID:30377286
- CAALFM_C107050CA: null, heterozygous diploid, large-scale survey PMID:17604452; null, haploid, large-scale survey, synthetic complete medium (SDC), 30 deg PMID:30377286
- MIS12 (Mis12p): null, haploid, large-scale survey, synthetic complete medium (SDC), 30 deg PMID:30377286; null, heterozygous diploid, large-scale survey PMID:17604452
- THI6: null, heterozygous diploid, large-scale survey PMID:17604452; null, haploid, large-scale survey, synthetic complete medium (SDC), 30 deg PMID:30377286
- SNU66: null, heterozygous diploid, large-scale survey PMID:17604452
- ROA1: null, heterozygous diploid, large-scale survey PMID:17604452; null, haploid, large-scale survey, synthetic complete medium (SDC), 30 deg PMID:30377286; null, homozygous diploid, classical genetics PMID:26975389
- IDP1: null, haploid, large-scale survey, synthetic complete medium (SDC), 30 deg PMID:30377286
- CAALFM_C503560WA: repressible, homozygous diploid, large-scale survey, under repressive conditions PMID:34764269; null, haploid, large-scale survey, synthetic complete medium (SDC), 30 deg PMID:30377286
- CAALFM_C304420WA: null, homozygous diploid, systematic mutation set PMID:20543849; null, haploid, large-scale survey, synthetic complete medium (SDC), 30 deg PMID:30377286; null, heterozygous diploid, large-scale survey PMID:17604452
- UBA1 (E1 ubiquitin-activating protein): null, heterozygous diploid, large-scale survey PMID:17604452
- CAALFM_CR08880CA: repressible, homozygous diploid, large-scale survey, under repressive conditions PMID:34764269; null, heterozygous diploid, large-scale survey PMID:17604452; null, haploid, large-scale survey, synthetic complete medium (SDC), 30 deg PMID:30377286
- CAALFM_C112950WA: null, haploid, large-scale survey, synthetic complete medium (SDC), 30 deg PMID:30377286
- CAALFM_C108340CA: null, haploid, large-scale survey, synthetic complete medium (SDC), 30 deg PMID:30377286; null, heterozygous diploid, large-scale survey PMID:17604452
- CAALFM_C112910WA: null, haploid, large-scale survey, synthetic complete medium (SDC), 30 deg PMID:30377286
- CAALFM_C602330WA: null, haploid, large-scale survey, synthetic complete medium (SDC), 30 deg PMID:30377286
- UCF1: null, haploid, large-scale survey, synthetic complete medium (SDC), 30 deg PMID:30377286
- C4_01350W_A: repressible, homozygous diploid, large-scale survey, under repressive conditions PMID:34764269
- RET2: null, heterozygous diploid, large-scale survey PMID:17604452; null, haploid, large-scale survey, synthetic complete medium (SDC), 30 deg PMID:30377286
- RPL38: null, haploid, large-scale survey, synthetic complete medium (SDC), 30 deg PMID:30377286
- CAALFM_CR07170WA: null, heterozygous diploid, large-scale survey PMID:17604452; null, haploid, large-scale survey, synthetic complete medium (SDC), 30 deg PMID:30377286
- CAALFM_CR06010WA: null, haploid, large-scale survey, synthetic complete medium (SDC), 30 deg PMID:30377286
- IME2: repressible, homozygous diploid, large-scale survey, under repressive conditions PMID:34764269; null, haploid, large-scale survey, synthetic complete medium (SDC), 30 deg PMID:30377286; null, heterozygous diploid, large-scale survey PMID:17604452
- FAD1: null, heterozygous diploid, large-scale survey PMID:17604452
- BNI4: null, haploid, large-scale survey, synthetic complete medium (SDC), 30 deg PMID:30377286; null, homozygous diploid, classical genetics PMID:15470104; null, homozygous diploid, systematic mutation set PMID:14663094
- CAALFM_C401990WA: null, haploid, large-scale survey, synthetic complete medium (SDC), 30 deg PMID:30377286
- CAALFM_C306490WA: null, heterozygous diploid, large-scale survey PMID:17604452; repressible, heterozygous diploid, large-scale survey, one allele is deleted and the other is placed under repressible Tet promoter PMID:14507372; null, haploid, large-scale survey, synthetic complete medium (SDC), 30 deg PMID:30377286
- CAALFM_CR09490WA: null, haploid, large-scale survey, synthetic complete medium (SDC), 30 deg PMID:30377286; repressible, homozygous diploid, large-scale survey, under repressive conditions PMID:34764269
- CAALFM_C100090WA: null, haploid, large-scale survey, synthetic complete medium (SDC), 30 deg PMID:30377286
- SRP40: null, haploid, large-scale survey, synthetic complete medium (SDC), 30 deg PMID:30377286; null, heterozygous diploid, large-scale survey PMID:17604452
- CAALFM_C302750WA: null, haploid, large-scale survey, synthetic complete medium (SDC), 30 deg PMID:30377286; null, homozygous diploid, classical genetics PMID:31239372
- CAALFM_C203570CA (uncharacterized protein): null, haploid, large-scale survey, synthetic complete medium (SDC), 30 deg PMID:30377286
- CAALFM_C111610CA: null, heterozygous diploid, large-scale survey PMID:17604452; null, haploid, large-scale survey, synthetic complete medium (SDC), 30 deg PMID:30377286
- CAALFM_C106000WA: null, heterozygous diploid, large-scale survey PMID:17604452; null, haploid, large-scale survey, synthetic complete medium (SDC), 30 deg PMID:30377286
- MNN22 (Mnn22p): null, haploid, large-scale survey, synthetic complete medium (SDC), 30 deg PMID:30377286; null, homozygous diploid, systematic mutation set PMID:20543849
- C6_01090C_A: null, haploid, large-scale survey, synthetic complete medium (SDC), 30 deg PMID:30377286
- CAALFM_C602110WA: null, haploid, large-scale survey, synthetic complete medium (SDC), 30 deg PMID:30377286
- ARC40 (Arc40p): null, heterozygous diploid, large-scale survey PMID:17604452
- RPS20: null, heterozygous diploid, large-scale survey PMID:17604452
- CAALFM_C304510WA: null, heterozygous diploid, large-scale survey PMID:17604452; null, haploid, large-scale survey, synthetic complete medium (SDC), 30 deg PMID:30377286
- CAALFM_C402860WA: null, haploid, large-scale survey, synthetic complete medium (SDC), 30 deg PMID:30377286
- CAALFM_C402240CA: null, haploid, large-scale survey, synthetic complete medium (SDC), 30 deg PMID:30377286; null, homozygous diploid, systematic mutation set PMID:20543849; null, heterozygous diploid, large-scale survey PMID:17604452
- ERB1: null, heterozygous diploid, large-scale survey PMID:17604452
- CAALFM_C102440CA: null, haploid, large-scale survey, synthetic complete medium (SDC), 30 deg PMID:30377286; repressible, homozygous diploid, large-scale survey, under repressive conditions PMID:34764269; null, heterozygous diploid, large-scale survey PMID:17604452
- ARA1: null, haploid, large-scale survey, synthetic complete medium (SDC), 30 deg PMID:30377286; null, heterozygous diploid, large-scale survey PMID:17604452
- RAD1: null, homozygous diploid, classical genetics PMID:37080389; null, haploid, large-scale survey, synthetic complete medium (SDC), 30 deg PMID:30377286
- RHO3: null, haploid, large-scale survey, synthetic complete medium (SDC), 30 deg PMID:30377286; null, homozygous diploid, systematic mutation set PMID:20543849
- TCP1: null, heterozygous diploid, large-scale survey PMID:17604452
- CMK1: null, haploid, large-scale survey, synthetic complete medium (SDC), 30 deg PMID:30377286; repressible, homozygous diploid, large-scale survey, under repressive conditions PMID:34764269; null, homozygous diploid, classical genetics PMID:24661877; 1 more
- TPK1: null, homozygous diploid, classical genetics, no apparent phenotype PMID:11886556; overexpression, heterozygous diploid, classical genetics PMID:12798685; null, haploid, large-scale survey, synthetic complete medium (SDC), 30 deg PMID:30377286; 1 more
- RAD14: null, haploid, large-scale survey, synthetic complete medium (SDC), 30 deg PMID:30377286; null, heterozygous diploid, large-scale survey PMID:17604452
- NPL4 (Npl4p): null, heterozygous diploid, large-scale survey PMID:17604452
- CAALFM_C604530CA: null, heterozygous diploid, large-scale survey PMID:17604452; null, haploid, large-scale survey, synthetic complete medium (SDC), 30 deg PMID:30377286
- CAALFM_CR09010CA: repressible, homozygous diploid, large-scale survey, under repressive conditions PMID:34764269; null, haploid, large-scale survey, synthetic complete medium (SDC), 30 deg PMID:30377286
- CCT7: null, heterozygous diploid, large-scale survey PMID:17604452
- CAALFM_C201340WA: null, heterozygous diploid, large-scale survey PMID:17604452
- MAL2 (oligo-1,6-glucosidase IMA1): null, homozygous diploid, systematic mutation set PMID:20543849; null, heterozygous diploid, large-scale survey PMID:17604452; null, heterozygous diploid, classical genetics, heterozygous transposon insertion PMID:12773383; 1 more
- CAALFM_CR01170WA: null, homozygous diploid, systematic mutation set PMID:20543849; null, haploid, large-scale survey, synthetic complete medium (SDC), 30 deg PMID:30377286; null, heterozygous diploid, large-scale survey PMID:17604452
- CAALFM_C114180WA: null, haploid, large-scale survey, synthetic complete medium (SDC), 30 deg PMID:30377286; repressible, homozygous diploid, large-scale survey, under repressive conditions PMID:34764269
- FRE30: null, haploid, large-scale survey, synthetic complete medium (SDC), 30 deg PMID:30377286
- PEX5: null, heterozygous diploid, large-scale survey PMID:17604452; null, homozygous diploid, classical genetics PMID:16963628; null, haploid, large-scale survey, synthetic complete medium (SDC), 30 deg PMID:30377286
- CAALFM_CR10280WA: null, haploid, large-scale survey, synthetic complete medium (SDC), 30 deg PMID:30377286
- CAALFM_C406850CA: null, heterozygous diploid, large-scale survey PMID:17604452
- CYP1: null, haploid, large-scale survey, synthetic complete medium (SDC), 30 deg PMID:30377286
